# PRDM14 (PR/SET domain 14)

Organism: Homo sapiens
Source: ChEA3 tissue library, circulatory
Content: genes co-expressed with the factor in samples of this tissue

Co-expressed genes (300):
EFCAB5, GCSAML, SH2D6, CTD-2554C21.2, RP11-44F14.1, RP11-646I6.3, PPP5D1P, GALR1, FAM153B, SNX29P2, CFL1P1, RP11-453N18.1, SERPINA10, NPAP1, PATE4, OLA1P3, ACSM2A, HUNK, AP000769.1, C2orf92, TRAPPC3L, PCDHA4, RP11-455G16.1, GLB1L3, GTF2IP7,
SPATA6L, RP11-153M7.3, GGNBP1, AP3B2, C12orf76, KCNJ13, CLLU1, RPS20P22, KLRD1, PTGR2, ACBD7, AP002962.1, C8orf34, N4BP2L2, ZNF774, ACSBG1, FAM47E, TMC2, DRC8, SLC52A3, LHFPL5, CRLF3, INO80D, HTN1, EPPIN,
DELEC1, AKR1B15, RDH16, PLG, USP15, GOLGA2P5, NXNL2, DYNAP, POU5F2, DDX50P1, INTS6, SLMAP, LECT2, CYP46A1, ADH4, CHMP1B2P, FYB2, POLR1HASP, IGFL4, CTD-2206N4.4, TAS2R64P, TPRXL, ANKLE1, AC092881.1, RP11-157K17.5,
GPR155, EFCAB13, KIAA2012, LPP, CFAP221, XRCC2, EYS, MTO1, HELB, ZNF675, TPH2, LRRTM2, ZNF283, CCDC169, ZNF154, TMEM236, ZNF793, ABO, B4GALNT2, AC008914.1, ADAM32, FAM151B, CCDC30, TEX35, SMIM8,
CYB5R4, ZNF529, IFNW1, MUC20, SCART1, SMG1, UNC13C, GPR18, ATP10B, DLEU1, CHRM5, PHC3, AC073333.1, ZNF100, PDE6A, GADL1, CD180, REL, ZBTB25, ZDHHC15, BLOC1S6, GPR82, MTRFR, CDKL5, TMEM229B,
CYP4F11, MBD5, PGBD2, RPAP2, ZNF670-ZNF695, TLL2, NIBAN3, DDHD1, ZNF141, RPL23AP23, SLFN12L, HLA-L, BRWD1, C4orf36, ZNF680, PARGP1, C2orf81, ADGRE2, KIAA0825, ABHD12B, TAC4, ARHGAP15, ZC3H11D, TIGD1, HIPK3,
NOPCHAP1, SZT2, ZNF431, TET2, SLC71A3P, PTBP2, POC1B, CCDC125, RP11-1023L17.1, CTD-2311M21.2, SACK1F, ODF2L, SLC27A5, AC008072.1, RP11-484L7.2, SSBP2, SHPRH, OXNAD1, CIMIP5, IYD, CCDC122, ZNF429, RP11-64D22.1, RP5-1000K24.2, FGF13,
ZNF233, OPRM1, ZNF667, NTRK3, TTC34, TBC1D32, RP11-386I23.1, MPV17L, MAK, STK33, ZNF445, SCG3, RP11-157L3.11, C4BPB, CCDC7, CLEC4E, RNPC3, DGKH, CCDC83, RP11-33B1.1, UNC80, RASEF, RP3-449O17.1, CPN2, ARID1B,
CCDC171, KCNV1, RP11-226E21.4, SPDYE5, ASH1L, MAP3K2, SFMBT2, CHP2, MGAT4C, ASB4, CD38, SHOC1, CFAP69, B3GAT1, WHAMMP3, RP11-381O7.3, NPIPB4, CCDC200, ERVW-1, DAPK2, TC2N, DPY19L2P2, SGK3, UGT1A1, LNPEP,
AL023806.1, GPRIN3, LCOR, AC009060.1, NECTIN4-AS1, ZNF347, ZNF791, ZNF506, NUFIP2, AC109486.1, UTS2B, ADGB, KCNB1, CYSLTR1, SUCLG2P4, RP11-220I1.4, ARL17A, AACSP1, TMEM45A, RP5-1063M23.3, ZNF37A, SIDT1, GPR22, CELA3B, TUT4,
ZEB2, RP11-749H20.3, ZNF480, VNN3P, PRRG4, CFLAR, MAGI2, ZNF814, ARID2, NUDT16L2P, PARP15, CLN5, ETF1P2, MYO1F, SLC25A36, SYCP1, CAPS2, GPATCH2L, TSEN2, FTO, AC024560.3, SLC35G5, KPNA5, AP4S1, RP5-1021I20.4,
POU5F1B, ZNF264, TCEANC2, VMP1, SPN, UBN2, TMEM116, KCNJ5, CECR7, KDM7A, CYB5R5, ZBTB37, FAM221A, RAB3IP, RP11-308D16.2, SFT2D2, GFI1B, POU2F1, SIGLEC8, OR7D2, PFN1P2, SULT1C5P, SBSPON, ZNF471, HAPSTR1
